Organism: Sus scrofa
Source: Gene Ontology annotations
Aspect: biological process
Evidence codes: IBA biological aspect of ancestor; IEA electronic annotation; ISS sequence or structural similarity

Genes annotated directly (5):
- HMOX1 (heme oxygenase 1): involved in, IEA; ISS
- LOC100739163 (glutathione S-transferase P-like): involved in, ISS
- FTH1 (ferritin heavy chain 1): involved in, ISS
- GPX4 (glutathione peroxidase 4): involved in, IEA; ISS
- AIFM2 (AIF family member 2): involved in, IBA; IEA

Genes annotated directly: involved in, IEA (8):
- ACLY (ATP citrate lyase)
- EGLN3 (egl-9 family hypoxia inducible factor 3)
- FOXA2 (forkhead box A2)
- KAT2B (lysine acetyltransferase 2B)
- NFE2L2 (NFE2 like bZIP transcription factor 2)
- SC5D (sterol-C5-desaturase)
- SQSTM1 (sequestosome 1)
- USP18 (ubiquitin specific peptidase 18)

GO term: negative regulation of ferroptosis
Any process that stops, prevents, or reduces the frequency, rate or extent of ferroptosis.
Identifier: GO:0110076
Parent terms: is a negative regulation of programmed cell death; is a regulation of ferroptosis
Regulates: negatively regulates ferroptosis
